Transcription factor: Phox2a (paired-like homeobox 2a)
Species: Mus musculus
Database: TFLink, small-scale evidence

Targets (2):
- Dbh (dopamine beta hydroxylase): inferred by curator [TRRUST]; PMID 9798905, 29087512
- Ncam1 (neural cell adhesion molecule 1): inferred by curator [TRRUST]; PMID 7910552, 29087512
